Phenotype: Hypoplastic areola
Species: Homo sapiens
Database: Human Phenotype Ontology gene annotations
Description: Underdevelopment of the areola, the circular area of pigmented skin surrounding the nipple.
Identifier: HP:0100853
Synonyms: Hypoplastic areolae
Parent terms: is a Abnormal areolar morphology

Genes with this phenotype in their diseases (3):
- LEF1 (lymphoid enhancer binding factor 1): Ectodermal dysplasia 17 with or without limb malformations (OMIM:621224, 1/10)
- TBL1XR1 (TBL1X/Y related 1): Pierpont syndrome (OMIM:602342)
- PTPRF (protein tyrosine phosphatase receptor type F): breasts and/or nipples, aplasia or hypoplasia of, 2 (OMIM:616001, 1/3)
